Organism: Nakaseomyces glabratus CBS 138
Source: Gene Ontology annotations
Aspect: molecular function
Evidence codes: IEA electronic annotation

Genes annotated directly (1):
- RAS1 (Ras family GTPase RAS1): enables, IEA

GO term: UTP binding
Binding to UTP, uridine 5'-triphosphate.
Identifier: GO:0002134
Parent terms: is a pyrimidine ribonucleotide binding; is a anion binding
